# ZNF471 human tf ARCHS4 coexpression

Organism: Homo sapiens
Source: Enrichr library ARCHS4 TFs Coexp
Set type: genes whose expression correlates most with the named gene across public RNA-seq samples
Resource: http://amp.pharm.mssm.edu/archs4

Genes (299):
FTO, DPY19L2P2, PCDHA4, RPS4XP5, GOLGA2P11, CYB5R4, RP11-153M7.3, BEND6, CFAP69, CYP3A5, TEX9, PATE4, ZBTB8B, ALPK1, ALG11, WTIP, AP002962.1, RP11-9J18.1, RASEF, OR11A1, FAM228B, NUDT9, ANKLE1, HTN3, SHC4,
SETMAR, KIAA2012, C2orf92, FAM111B, SFT2D2, PPIAL4G, XAF1, DYNAP, FNTA, CCDC122, CECR7, CA5B, HLA-L, HNRNPA1P54, FRK, UGGT2, CYB5R5, AC008072.1, RP5-1000K24.2, ZNF562, GADL1, SPTLC3, FGF13, KLRD1, ASTN2,
ATXN3, C4orf17, FER, TOGARAM2, MRPS5, ATP5F1AP10, CFAP92, ZNF670-ZNF695, TRIM4, POU5F2, KYNU, KIR3DX1, TPTEP1, C2orf81, RSPRY1, IQCF3, RP11-124L9.2, C12orf76, ADAM32, ARL17A, OPRM1, ASB4, AL354822.1, CCDC144BP, DNM1P51,
KIF6, GH1, CCDC144A, SZT2, EFCAB3, CAPS2, CSTPP1, TEX35, CACNB4, GPR137C, CYP46A1, ZNF780A, EPB41L4A, FSIP2, POTEC, CCDC90B, SLC22A25, MAB21L3, SLC14A2, RP11-749H20.3, CRYBB2P1, STK3, PLEKHA5, FBXL2, HSD17B2,
RP11-646I6.3, RP11-47I22.4, LHFPL5, TTC7B, PARP15, GYG2P1, AKR1B15, NEDD4, GSTM2, WFDC1, TIGD1, SIGLEC8, CCDC169, TPTE2P2, KRR1P1, DMAC1P1, FCRL5, CEP43, KCNV1, RP11-74M13.4, SHPRH, APOL4, MYLK3, NFX1, ZNF470,
ZNF445, RP11-308D16.2, GNRHR2, ATP10B, RGSL1, MOSPD2, EFCAB12, LDHAL6CP, B4GALNT2, CNTNAP3B, MYORG, SPINK9, ZNF519, ROCK1P1, DDHD1, FAM221A, TBC1D32, TMEM212, OLA1P3, HLA-DQA1, RP11-574M7.1, ZDHHC15, CSPG4P12, ANKRD20A19P, FGGY,
CHMP1B2P, FAM241A, ASB3, TCAF2, RP11-536C10.3, ZNF667, MBD5, SULT1B1, BMS1P17, KCNE4, GOLGA2P5, EFCAB5, ANKRD20A3P, PRDM5, ZNF37BP, SPATA6L, STARD9, RP11-484L7.2, GALR1, TMEM182, CCDC30, MCF2L2, ZNF621, GLIPR1L2, LCLAT1,
CCDC148, SUCLG2P4, FOXL2NB, ARHGAP28, TMC2, HTRA4, PRDM7, RDH16, DMAC2L, HTN1, WDPCP, RP11-386I23.1, SSTR2, DELEC1, RP1-76C18.1, SCART1, ERVW-1, FOXD4L5, ZNF26, RP5-1063M23.3, SULT1C5P, CCDC171, SUMF1, EPPIN, C4orf36,
HELB, ACSF3, RAD51D, CTD-2311M21.2, PUS7L, PKD1L2, ZNF814, C4BPB, ADAMTSL3, ATP9B, TPH2, FYB2, LECT2, LTO1, FAM47E, TTC34, KIAA1328, RP11-453N18.1, KLF8, ANKRD36BP2, REDIC1, MORC4, ACOT11, NOPCHAP1, UNC80,
CLN5, CYSLTR1, REXO1L1P, STK33, ANKRD20A5P, TCTN1, AL023806.1, ODF2L, PCSK5, GSTO2, MMS22L, ZNF37A, RP11-526A4.1, CFLAR, RP11-10O17.1, RPAP2, INO80C, LCN15, PGM5P2, ZNF280D, TRAPPC3L, CTD-2554C21.2, IGFL4, CORIN, ANKRD36C,
CFL1P1, ZNF480, KCNB1, AC024560.3, CMSS1, TFPI, PGBD2, ZC3H11D, EFHC1, SHISA9, RP11-169L17.3, HYKK, CNKSR3, ABCA9, RP11-307A17.2, INTU, WHAMMP3, NEGR1, ORC4, NXNL2, DNAJC10, LINC02898, NPAP1, LINC00680, ZSCAN30,
TPCN2, SLFN12L, KCNJ5, RP11-455G16.1, ZNF333, MTRFR, BLOC1S6, C12orf60, CDKL5, SRD5A1, RP11-381O7.3, SLC27A5, ANKEF1, CFAP54, MIPOL1, INSL6, CCDC125, UTS2B, XRCC2, ASPA, EFCAB6, ANKRD36, PEAK1, AC009299.4
